ONECUT3 (one cut homeobox 3)
Homo sapiens, ChEA3, Enrichr query co-occurrence library

Content: the 300 genes that most often appear with the factor in gene lists submitted for enrichment analysis

Co-occurring genes (295):
ONECUT2, CACNA1A, LHX1, NCOA3, LMX1B, CASZ1, HOOK2, NR2F2, PAX2, SLC6A2, BCL11B, ONECUT1, EN2, EBF3, LHX5, ANK1, NTN1, TBX4, EFNA2, PAX7, UNCX, GLI2, PAX5, FOXC1, NFIX,
IRX5, CHD6, NPTX1, PAX6, NFIC, GRIK3, GATA4, ALX4, SCRT1, SIM2, GBX2, LPAR1, WNT7B, NR5A1, TBX3, PRDM16, SOX9, POU3F1, INSM1, CELSR1, ZFHX3, MEIS1, MECOM, TCF7L2, NR2E1,
PTP4A3, PROX1, CUX2, BHLHE40, EN1, ARID3A, NEUROD2, PITX1, ESRRG, NFIA, CDKN1C, RUNX1, NR5A2, KIF26B, FOXL1, FOXQ1, MSX2, HHAT, FOXA2, PITX2, BCL11A, FOXA1, GATD3, MNX1, MKNK2,
EFNA5, GSE1, FOSL2, FOS, LHX9, DLK1, ZIC2, EGR1, GDF15, MAFB, LHFPL3, TENM4, CDKN1A, SOX4, FOXD1, EBF2, CREB3L1, PXDN, GATA2, MSX1, MRTFA, VGF, ETS1, COL18A1, CBFA2T3,
IRX3, HMGA2, ZFP36L1, ARL4C, LOXL2, GADD45B, PAX3, OTX1, EPHA2, ISL1, GATA6, PTPRN2, NR4A2, TBX2, SYT7, MXI1, OLIG2, CDH4, LHX2, NFIB, EOMES, SIX3, LMX1A, TBX5, PLXNC1,
NGFR, ADGRB1, ABTB3, EGR3, SYT2, SLC12A5, NRN1, AURKB, SIM1, IRX2, NPPC, FOXC2, OSER1, PLEC, ZBTB7A, PMAIP1, TFAP2C, NEUROG2, HES2, SALL1, CELF5, SRCIN1, IGF2BP1, SORCS2, EFNB2,
ESR1, IRX4, KLRG1, SIX2, GLIS3, PHOX2B, NFATC1, ATF3, SHOX2, AJAP1, CCND2, ANAPC2, NR2F1, IGFBP5, WNT7A, CAMK2N1, MLF2, PAX9, POU4F1, TFAP2A, NRXN2, CDK5R2, FZD9, ZFPM1, EGFR,
NPAS3, POU3F3, DMRTA2, SOX1, OTP, ZIC5, ID3, KIF26A, CPLX2, EMX1, EBF1, ALDH1A3, SATB2, ASPNAT, PCDH1, LHX4, CYP26B1, TBX18, RAP1GAP2, RHBDL3, PRDM12, FOXB1, DDIT4, NMNAT2, HMX1,
SKOR1, ZIC1, IRX1, TINAGL1, LIN28B, SP8, JARID2, CACNA1E, DLX3, SALL3, LBX1, EPHA4, NFATC2, PRDM1, ID4, NEFM, LHX3, BARHL2, TRPM2, HIC1, EGLN3, RREB1, GRM4, MEIS2, SCRT2,
NTSR1, RET, RFX4, INHBB, RUNX3, MN1, IGF2, DLX2, EFNA3, KLF4, EPHA10, CDX2, RTN4RL1, PCDH8, ADAMTS5, COL5A1, BMP7, PDGFB, WNT4, GSX1, RORA, CADM1, SIX1, GFI1, ECEL1,
POU3F2, TLX3, SOX11, FOXF2, ZBTB7C, LIN28A, SHANK2, KCNMA1, CELF4, SPRY4, FOXF1, PLPPR3, EPHB2, NPTX2, TBX20, CAMK2B, OTX2, PDGFRA, RGMA, SFRP1, CACNA1I, SMAD7, WNT10A, PRRX1, NRARP,
TBX15, JPH3, PDE4A, TNS3, FGF9, BMP4, SULF2, DLL4, SOX2, SHH, EGR2, HOXB3, SEZ6, SLIT3, SOCS3, PAX1, GAD1, GATA5, TEAD1, UNC13A
